Organism: Homo sapiens
Source: miEAA, miRWalk GO mature

microRNAs (6):
- hsa-miR-10a-5p
- hsa-miR-155-5p
- hsa-miR-193b-3p
- hsa-miR-32-5p
- hsa-miR-335-5p
- hsa-miR-615-3p

microRNA set: GO0006776 vitamin a metabolic process
